# positive regulation of pseudopodium assembly

Organism: Homo sapiens
Source: Harmonizome dataset GO Biological Process Annotations
Set type: biological process
Association: gene-biological process associations from curated gene annotations
Measurement: association by literature curation

Any process that activates or increases the frequency, rate or extent of the assembly of pseudopodia. (Gene Ontology, GO_0031274)

Genes (13):
- APC (APC regulator of Wnt signaling pathway)
- C15orf62 (chromosome 15 open reading frame 62)
- CCL21 (C-C motif chemokine ligand 21)
- CCR7 (C-C motif chemokine receptor 7)
- CDC42 (cell division cycle 42)
- CDC42EP1 (CDC42 effector protein 1)
- CDC42EP2 (CDC42 effector protein 2)
- CDC42EP3 (CDC42 effector protein 3)
- CDC42EP4 (CDC42 effector protein 4)
- CDC42EP5 (CDC42 effector protein 5)
- F2RL1 (F2R like trypsin receptor 1)
- KIT (KIT proto-oncogene, receptor tyrosine kinase)
- WASHC1 (WASH complex subunit 1)

Link: http://amigo.geneontology.org/amigo/term/GO:0031274
